Set: TG(22:1(13Z)/18:3(6Z,9Z,12Z)/22:1(13Z))
Species: Homo sapiens
Database: Harmonizome dataset HMDB Metabolites of Enzymes
Link: http://www.hmdb.ca/metabolites/HMDB51680
Set type: metabolite
Association: protein-metabolite associations by manual literature curation
Measurement: association by literature curation

Genes (34):
- APOA1 (apolipoprotein A1)
- APOA4 (apolipoprotein A4)
- APOA5 (apolipoprotein A5)
- APOB (apolipoprotein B)
- APOC3 (apolipoprotein C3)
- APOE (apolipoprotein E)
- CD36 (CD36 molecule (CD36 blood group))
- CEL (carboxyl ester lipase)
- CES1 (carboxylesterase 1)
- CETP (cholesteryl ester transfer protein)
- CPT1A (carnitine palmitoyltransferase 1A)
- CPT1B (carnitine palmitoyltransferase 1B)
- CPT2 (carnitine palmitoyltransferase 2)
- DGAT1 (diacylglycerol O-acyltransferase 1)
- DGAT2 (diacylglycerol O-acyltransferase 2)
- LIPA (lipase A, lysosomal acid type)
- LIPC (lipase C, hepatic type)
- LIPE (lipase E, hormone sensitive type)
- LIPF (lipase F, gastric type)
- LIPG (lipase G, endothelial type)
- LPL (lipoprotein lipase)
- MGLL (monoglyceride lipase)
- MOGAT1 (monoacylglycerol O-acyltransferase 1)
- MOGAT2 (monoacylglycerol O-acyltransferase 2)
- MOGAT3 (monoacylglycerol O-acyltransferase 3)
- MTTP (microsomal triglyceride transfer protein)
- P4HB (prolyl 4-hydroxylase subunit beta)
- PLB1 (phospholipase B1)
- PNLIP (pancreatic lipase)
- PNLIPRP1 (pancreatic lipase related protein 1)
- PNLIPRP2 (pancreatic lipase related protein 2 (gene/pseudogene))
- PNPLA3 (patatin like domain 3, 1-acylglycerol-3-phosphate O-acyltransferase)
- PNPLA4 (patatin like domain 4, phospholipase and triacylglycerol lipase)
- SLC27A1 (solute carrier family 27 member 1)
